Junctional Epidermolysis Bullosa 2B, Severe
Homo sapiens, Rat Genome Database disease ontology annotations

Identifier: DOID:9005030
Synonyms: JEB2B; Junctional Epidermolysis Bullosa 2B, Generalized Severe; Junctional Epidermolysis Bullosa 2B, Herlitz Type; severe junctional epidermolysis bullosa 2B
Parent terms: is a junctional epidermolysis bullosa Herlitz type
Evidence codes: IAGP association of genotype and phenotype

Genes annotated directly (1):
- LAMA3 (laminin subunit alpha 3): IAGP from ClinVar; IAGP from OMIM; IAGP from ClinVar PMID:10366601; 1 more
